# Mesenchymal stem cell, Gonad

Organism: Mus musculus
Source: CellMarker 2.0
Tissue: Gonad
Condition: normal

Marker genes (1):
-  PDGFRα: experiment (PMID 31573549)

Cell Ontology: CL:0000134
Papers: Contribution of adipogenesis to healthy adipose tissue expansion in obesity. The Journal of clinical investigation 2019 (PMID 31573549)
